# ZNF257 (zinc finger protein 257)

Organism: Homo sapiens
Source: ChEA3 tissue library, hematopoietic
Content: genes co-expressed with the factor in samples of this tissue

Co-expressed genes (300):
RP11-600G3.1, RP11-284B18.3, RP11-492M19.3, RP11-146F11.3, ZDHHC20P4, RP13-672B3.2, MTND1P5, PARP1P2, SINHCAFP1, NUTF2P3, LDHAL6B, CEP89, FOXR2, RP4-796I17.5, COX7CP1, YBX1P8, KRT18P61, CFAP43, CDH2, RP11-1036E20.7, RP11-72B4.2, RP11-544A12.5, SNRPCP20, RP11-447L10.1, DGKZP1,
CTD-2224J9.4, MROH8, DHRSX, UTP4, OFD1P15Y, RP11-211A18.1, RP11-80H18.3, PITX3, OR2Z1, ORM2, RP11-20I23.1, SLC7A6, AKR1B1P2, PSMD10, RPL7AP38, CYP51A1P1, CICP9, PLS1, RP11-159F24.2, ZNF835, TUBAP2, NUDCD1, SNX10, WRN, AL353898.1,
RP11-288E14.2, MKI67P1, FAM149B1P1, TAF9BP2, DPPA2, RP4-792G4.3, EEF1A1P11, AC016142.1, AC104981.1, AL133335.1, AC005255.3, ZNF329, ALDH6A1, NPM1P52, CCNQP3, NPM1P34, NEIL3, DISP1, ZNF343, RP11-118H4.1, RP11-205A8.3, CLASP1, CTD-2128F4.1, NCOA5, AC010468.1,
RINL, XXBAC-BPGBPG34I8.1, VEZT, RPL7P10, RP11-175B9.3, RP11-330M2.3, RP11-266I3.1, UBE2NP1, AC007163.1, TRIM60P14, RSL24D1P1, DDX18, ZNF283, RP11-492M23.2, RP11-247I13.6, RP11-432M8.19, NECAP1P1, Z97634.3, ST13P5, RPS3AP5, ZNF273, MCMDC2, RPL21P39, RP11-734J24.1, RP1-223H12.5,
RPS3AP6, FRG1EP, RPS29P25, RP11-468N14.7, N4BP2, GSTO3P, SPAG7, CCDC34, RP11-254A17.1, TPM4P1, OR2AS2P, RP11-432M8.10, TRBJ2-2P, RP11-80F22.16, NGDN, EBPL, NPRL2, E2F3P2, RP1-73A14.2, EEF1A1P19, AC055733.1, RPL21P120, AC092155.1, AC009947.2, RP11-50D9.1,
CTB-147N14.7, RP11-69L16.5, CENPM, RPL21P129, AC005752.10, FXYD6-FXYD2, CWF19L1, RPL7P44, MTND4LP5, WDR31, AK3, RPL21P119, ELOCP17, RP11-267J23.1, EEF1A1P13, SPA17, RPL5P9, EEF1A1P6, OR9G2P, ARPC3P5, AMD1P4, SHE, AC006335.10, RP11-153F5.2, RP1-107N3.2,
RP11-507A3.1, TSPY18P, TSPY19P, RP11-529J17.5, AC087499.8, FXYD6P3, RP11-17E15.1, RP11-627K11.5, RP11-160K17.1, GU182354.3, AC087651.1, AC005042.1, AC006499.9, AC007322.5, AC008622.1, AC008641.1, AC011380.1, AC012363.1, AC016734.1, AC018902.1, AC022210.1, AC026449.1, AC055866.1, AC069499.1, AC073130.2,
AC091304.1, AC098784.1, AC104581.1, AC105009.1, AC126407.1, AL049872.1, AL138751.1, AL158839.1, AL356135.1, AP001888.1, CR759815.1, CR847794.1, CT476828.15, CT476828.7, CT476828.8, CTD-2031P19.4, GU182354.5, GU182358.3, HCG19P, IGHD1-1, IGHD1-14, IGHD1-20, IGHD1-26, IGHD1-7, IGHD1OR15-1A,
IGHD1OR15-1B, IGHD2-21, IGHD4-11, IGHD4-17, IGHD4-23, IGHD4-4, IGHD4OR15-4A, IGHD4OR15-4B, IGHD5-12, IGHD5-18, IGHD5-24, IGHD5-5, IGHD5OR15-5A, IGHD5OR15-5B, IGHD6-13, IGHD6-19, IGHD6-25, IGHD6-6, IGHD7-27, IGHV1OR16-2, IGHVIII-22-2, KRT18P53, NMTRS-TGA3-1, RP1-66C13.2, RP11-145M9.2,
RP11-157B13.10, RP11-23E10.5, RP11-324E6.8, RP11-395E19.5, RP11-432M8.4, RP11-435I10.6, RP11-467N20.8, RP11-552E4.4, RP6-166C19.17, RP6-166C19.18, RP6-166C19.20, RP6-166C19.23, RPL41P5, TRBD1, TRDD1, TRDD2, TRDD3, TSPY16P, USP9YP22, USP9YP24, WI2-1043J20.1, GS1-388B5.8, IGHVII-62-1, TSPY21P, AC063956.1,
AC063956.2, RP11-483E23.12, RP11-536P16.11, CH17-184J24.5, CTD-2057D4.2, CT47A6, TRAPPC2P9, RP13-177J6.1, RP13-177J6.2, RP5-1193P9.2, PRAMEF28P, RP11-105L10.1, RP1-37N7.7, CTD-2579N5.4, CYP3A137P, RP11-790L1.3, RP11-42I10.3, ELOCP13, CH17-223I5.7, RP11-485B17.12, KRTAP9-11P, RP4-608O15.3, DUX4L12, KRTAP5-14P, AC004386.3,
RP11-492L8.1, AC010154.2, RP11-1236K1.11, AL135842.1, AP000351.4, RP11-144A16.4, AC137527.2, RP1-202I21.3, KSR1P1, SLC25A1P2, RP6-166C19.12, RP6-166C19.13, RP6-166C19.15, RP6-166C19.16, RP6-166C19.19, RP6-166C19.21, RP11-568A7.1, REXO1L4P, AC066615.1, RP11-564H18.1, RPS27AP14, PABPC1P6, ELOCP5, RP11-932O9.3, RP11-373F14.2
